Organism: Homo sapiens
Source: Human Phenotype Ontology gene annotations (part 2 of 4)

Genes with this phenotype in their diseases, continued:
- DYNC2I2: short-rib thoracic dysplasia 11 with or without polydactyly (OMIM:615633, occasional)
- DYRK1A: Intellectual disability syndrome due to a DYRK1A point mutation (ORPHA:464311, very frequent); DYRK1A-related intellectual disability syndrome (OMIM:614104, 17/17)
- EBF3: Distal deletion 10q syndrome (ORPHA:96148, very frequent); hypotonia, ataxia, and delayed development syndrome (OMIM:617330, 14/17)
- EED: Cohen-Gibson syndrome (OMIM:617561, 1/1)
- EEF1A2: Non-specific early-onset epileptic encephalopathy (ORPHA:442835, frequent); developmental and epileptic encephalopathy, 33 (OMIM:616409, 1/1)
- EEFSEC: neurodevelopmental disorder with progressive spasticity and brain abnormalities (OMIM:621102, 9/9)
- EFTUD2: Mandibulofacial dysostosis-microcephaly syndrome (ORPHA:79113, very frequent); mandibulofacial dysostosis-microcephaly syndrome (OMIM:610536)
- EHMT1: Kleefstra syndrome 1 (OMIM:610253, frequent); Kleefstra syndrome due to a point mutation (ORPHA:261652, occasional)
- EIF2AK1: leukoencephalopathy, motor delay, spasticity, and dysarthria syndrome (OMIM:618878, 1/1)
- EIF2S3: MEHMO syndrome (OMIM:300148)
- EIF3F: intellectual developmental disorder, autosomal recessive 67 (OMIM:618295, 21/21)
- EIF4A2: neurodevelopmental disorder with hypotonia and speech delay, with or without seizures (OMIM:620455, 6/6)
- EIF4A3: Richieri Costa-Pereira syndrome (OMIM:268305, 15/19)
- ELFN1: Dursun-Ozgul neurodevelopmental syndrome (OMIM:621344, 4/4)
- ELP2: intellectual developmental disorder, autosomal recessive 58 (OMIM:617270, 2/2)
- EMC1: Global developmental delay-visual anomalies-progressive cerebellar atrophy-truncal hypotonia syndrome (ORPHA:480898, very frequent); cerebellar atrophy, visual impairment, and psychomotor retardation; (OMIM:616875, 7/7)
- EMC10: neurodevelopmental disorder with dysmorphic facies and variable seizures (OMIM:619264, 2/2)
- EN1: ENDOVE SYNDROME, LIMB-BRAIN TYPE (OMIM:619218, 1/1)
- EP300 (EP300 lysine acetyltransferase): Menke-Hennekam Syndrome 2 (OMIM:618333, 1/1); Rubinstein-Taybi syndrome due to EP300 haploinsufficiency (OMIM:613684, 5/11); Rubinstein-Taybi syndrome due to EP300 haploinsufficiency (ORPHA:353284, very frequent); 1 more
- ERCC2: trichothiodystrophy 1, photosensitive (OMIM:601675)
- ERF: Chitayat syndrome (OMIM:617180, 1/5); craniosynostosis 4 (OMIM:600775, 1/2)
- ERI1 (exoribonuclease 1): spondyloepimetaphyseal dysplasia, Guo-Campeau type (OMIM:620663, 1/1); Hoxha-Aliu syndrome (OMIM:620662, 1/1)
- ERMARD: 6q terminal deletion syndrome (ORPHA:75857, very frequent); periventricular nodular heterotopia 6 (OMIM:615544, 1/1)
- ESAM: neurodevelopmental disorder with intracranial hemorrhage, seizures, and spasticity (OMIM:620371, 9/9)
- ESPN: Usher syndrome type 1 (ORPHA:231169, frequent)
- EXOSC2: retinitis pigmentosa-hearing loss-premature aging-short stature-facial dysmorphism syndrome (OMIM:617763)
- EXT2: Seizures-scoliosis-macrocephaly syndrome (ORPHA:466926, very frequent)
- EZH2: Weaver syndrome (OMIM:277590)
- FAM177A1: neurodevelopmental disorder with white matter abnormalities and gait disturbance (OMIM:621152, 7/7)
- FANCF: Fanconi anemia complementation group F (OMIM:603467, 1/3)
- FAR1: spastic paraparesis-cataracts-speech delay syndrome (OMIM:619338, 10/12)
- FBLN1: FBLN1-related developmental delay-central nervous system anomaly-syndactyly syndrome (ORPHA:404451, frequent)
- FBXL3: intellectual disability, short stature, facial anomalies, and joint dislocations (OMIM:606220, 2/8)
- FBXO11: intellectual developmental disorder with dysmorphic facies and behavioral abnormalities (OMIM:618089, 20/20)
- FBXO28: Non-specific early-onset epileptic encephalopathy (ORPHA:442835, frequent)
- FBXW11: neurodevelopmental, jaw, eye, and digital syndrome (OMIM:618914, 5/6)
- FBXW7: developmental delay, hypotonia, and impaired language (OMIM:620012, 1/35)
- FDXR: Optic atrophy-ataxia-peripheral neuropathy-global developmental delay syndrome (ORPHA:543470, very frequent); multiple mitochondrial dysfunctions syndrome 9B (OMIM:620887, 4/4)
- FEM1B: neurodevelopmental disorder with behavioral, ear, and skeletal abnormalities (OMIM:621263, 3/4)
- FERRY3: intellectual developmental disorder, autosomal recessive 66 (OMIM:618221, 10/10)
- FGF12: Non-specific early-onset epileptic encephalopathy (ORPHA:442835, frequent)
- FGFR1 (fibroblast growth factor receptor 1): osteoglophonic dysplasia (OMIM:166250); Trigonocephaly 1 (OMIM:190440, 1/1); Non-syndromic metopic craniosynostosis (ORPHA:3366, occasional)
- FIBP: Tall stature-intellectual disability-renal anomalies syndrome (ORPHA:500095, occasional)
- FIG4: Bilateral parasagittal parieto-occipital polymicrogyria (ORPHA:208441, very frequent)
- FILIP1: neuromuscular disorder, congenital, with dysmorphic facies (OMIM:620775, 8/10)
- FKTN: Congenital muscular dystrophy, Fukuyama type (ORPHA:272, very frequent)
- FLNA (filamin A): FG Syndrome 2 (OMIM:300321)
- FMN2: intellectual developmental disorder, autosomal recessive 47 (OMIM:616193, 4/5)
- FMR1: Fragile X syndrome (ORPHA:908, frequent)
- FOCAD: liver disease, severe congenital (OMIM:619991, 1/14)
- FOXG1: FOXG1 disorder (OMIM:613454, 4/4); Non-specific early-onset epileptic encephalopathy (ORPHA:442835, frequent)
- FOXJ1: Primary ciliary dyskinesia (ORPHA:244, occasional)
- FOXP1 (forkhead box P1): intellectual disability-severe speech delay-mild dysmorphism syndrome (OMIM:613670, 5/5); FOXP1 Syndrome (ORPHA:391372, very frequent)
- FOXP2 (forkhead box P2): 7q31 microdeletion syndrome (ORPHA:251061, frequent); Isolated childhood apraxia of speech (ORPHA:209908, very frequent); childhood apraxia of speech (OMIM:602081)
- FRA10AC1: neurodevelopmental disorder with growth retardation, dysmorphic facies, and corpus callosum abnormalities (OMIM:620113, 5/5)
- FRA16E: chromosome 16p12.1 deletion syndrome (OMIM:136570, 15/15)
- FREM1: Non-syndromic metopic craniosynostosis (ORPHA:3366, occasional)
- FRMPD4: intellectual developmental disorder, X-linked 104 (OMIM:300983, 10/10)
- FRYL: Pan-Chung-Bellen syndrome (OMIM:621049, 11/11)
- FTCD: Formiminoglutamic aciduria (ORPHA:51208, occasional)
- FTH1: neurodegeneration with brain iron accumulation 9 (OMIM:620669, 4/4)
- FTSJ1 (FtsJ RNA 2'-O-methyltransferase 1): intellectual developmental disorder, X-linked 9 (OMIM:309549, 1/3)
- FZR1: developmental and epileptic encephalopathy 109 (OMIM:620145, 3/3); Non-specific early-onset epileptic encephalopathy (ORPHA:442835, frequent)
- GABBR1: neurodevelopmental disorder with language delay and variable cognitive abnormalities (OMIM:620502, 4/4)
- GABBR2: Non-specific early-onset epileptic encephalopathy (ORPHA:442835, frequent)
- GABRA2: Non-specific early-onset epileptic encephalopathy (ORPHA:442835, frequent)
- GABRA5: Non-specific early-onset epileptic encephalopathy (ORPHA:442835, frequent)
- GABRB2: Non-specific early-onset epileptic encephalopathy (ORPHA:442835, frequent)
- GABRD: 1p36 deletion syndrome (ORPHA:1606, very frequent)
- GABRG2: Non-specific early-onset epileptic encephalopathy (ORPHA:442835, frequent)
- GALE: galactose epimerase deficiency (OMIM:230350, 1/1)
- GALNT2: congenital disorder of glycosylation, type iit (OMIM:618885)
- GALT: classic galactosemia (OMIM:230400, 1/1); Classic galactosemia (ORPHA:79239, frequent)
- GAMT: guanidinoacetate methyltransferase deficiency (OMIM:612736, 15/15)
- GAS2: hearing loss, autosomal recessive 125 (OMIM:620877, 4/4)
- GAS2L2: Primary ciliary dyskinesia (ORPHA:244, occasional)
- GATM: L-Arginine:glycine amidinotransferase deficiency (ORPHA:35704, frequent); AGAT deficiency (OMIM:612718)
- GCDH: glutaryl-CoA dehydrogenase deficiency (OMIM:231670, 15/52)
- GEMIN5: neurodevelopmental disorder with cerebellar atrophy and motor dysfunction (OMIM:619333, 26/27)
- GFM2: Combined oxidative phosphorylation defect type 39 (ORPHA:565624, frequent); combined oxidative phosphorylation deficiency 39 (OMIM:618397)
- GINS3: Meier-Gorlin syndrome 9 (OMIM:621512, 2/7)
- GJA1: oculodentodigital dysplasia, autosomal recessive (OMIM:257850, 1/2)
- GJA5: chromosome 1q21.1 deletion syndrome (OMIM:612474, 1/21)
- GJA8: chromosome 1q21.1 deletion syndrome (OMIM:612474, 1/21)
- GLB1: GM1 gangliosidosis type 3 (OMIM:230650, 3/3)
- GLI3: Greig cephalopolysyndactyly syndrome (OMIM:175700, 2/2)
- GLRA2: intellectual developmental disorder, X-linked, syndromic, Pilorge type (OMIM:301076, 2/2)
- GLS: global developmental delay, progressive ataxia, and elevated glutamine (OMIM:618412, 3/3)
- GLYCTK: D-glyceric aciduria (ORPHA:941, frequent)
- GMNN: Meier-Gorlin syndrome 6 (OMIM:616835, 2/3)
- GMPPA (GDP-mannose pyrophosphorylase A): alacrima, achalasia, and impaired intellectual development syndrome (OMIM:615510, 11/11)
- GNAI1: neurodevelopmental disorder with hypotonia, impaired speech, and behavioral abnormalities (OMIM:619854, 22/23)
- GNAQ (G protein subunit alpha q): Sturge-Weber syndrome (ORPHA:3205, frequent)
- GNAS: Pseudopseudohypoparathyroidism (ORPHA:79445, occasional)
- GNB1: intellectual developmental disorder, autosomal dominant 42 (OMIM:616973, 2/13)
- GNB2: neurodevelopmental disorder with hypotonia and dysmorphic facies (OMIM:619503, 5/12)
- GNB5: GNB5-related intellectual disability-cardiac arrhythmia syndrome (ORPHA:542306, frequent); Lodder-Merla syndrome, type 1, with impaired intellectual development and cardiac arrhythmia (OMIM:617173, 8/8); language delay and attention deficit-hyperactivity disorder/cognitive impairment with or without cardiac arrhythmia (OMIM:617182, 13/13)
- GNS: mucopolysaccharidosis type 3D (OMIM:252940, 3/3)
- GOLGA2: developmental delay with hypotonia, myopathy, and brain abnormalities (OMIM:620240, 1/1)
- GON4L: Li-Takada-Miyake syndrome (OMIM:621212, 1/1)
- GORAB: geroderma osteodysplasticum (OMIM:231070, 4/8)
- GOT2: developmental and epileptic encephalopathy, 82 (OMIM:618721, 4/4)
- GPAA1: glycosylphosphatidylinositol biosynthesis defect 15 (OMIM:617810, 7/7); Neurodevelopmental delay-seizures-ophthalmic anomalies-osteopenia-cerebellar atrophy syndrome (ORPHA:529665, frequent)
- GPC3: Simpson-Golabi-Behmel syndrome type 1 (OMIM:312870, 5/7)
- GPT2: Postnatal microcephaly-infantile hypotonia-spastic diplegia-dysarthria-intellectual disability syndrome (ORPHA:477673, frequent)
- GRB10: Silver-Russell syndrome due to maternal uniparental disomy of chromosome 7 (ORPHA:96182, frequent)
- GRIA1: intellectual developmental disorder, autosomal dominant 67 (OMIM:619927, 3/3)
- GRIA2: neurodevelopmental disorder with language impairment and behavioral abnormalities (OMIM:618917, 11/25)
- GRIA3: X-linked intellectual disability due to GRIA3 mutations (ORPHA:364028, very frequent)
- GRID2: autosomal recessive spinocerebellar ataxia 18 (OMIM:616204, 4/4)
- GRIK2 (glutamate ionotropic receptor kainate type subunit 2): neurodevelopmental disorder with impaired language and ataxia and with or without seizures (OMIM:619580, 9/12)
- GRIN2A: epilepsy, focal, with speech disorder and with or without impaired intellectual development (OMIM:245570, 18/36); Rolandic epilepsy-speech dyspraxia syndrome (ORPHA:163721, very frequent)
- GRIN2D: Non-specific early-onset epileptic encephalopathy (ORPHA:442835, frequent)
- GRM1: spinocerebellar ataxia 44 (OMIM:617691, 1/7); autosomal recessive spinocerebellar ataxia 13 (OMIM:614831, 10/10)
- GTF2H4: (OMIM:621435, 1/1)
- GTPBP2: Jaberi-Elahi syndrome (OMIM:617988, 3/3)
- H3-3A: Bryant-Li-Bhoj neurodevelopmental syndrome 1 (OMIM:619720, 30/31)
- H4C11 (H4 clustered histone 11): Tessadori-van Haaften neurodevelopmental syndrome 2 (OMIM:619759, 1/1)
- H4C5: Tessadori-Van Haaften neurodevelopmental syndrome 3 (OMIM:619950, 5/17)
- HACE1: Spastic paraplegia-severe developmental delay-epilepsy syndrome (ORPHA:464282, frequent)
- HCN1: Non-specific early-onset epileptic encephalopathy (ORPHA:442835, frequent); generalized epilepsy with febrile seizures plus, type 10 (OMIM:618482, 2/19)
- HCN4: Idiopathic Generalized Epilepsy 18 (OMIM:619521, 2/2)
- HDAC4: neurodevelopmental disorder with central hypotonia and dysmorphic facies (OMIM:619797, 6/6); 2q37 microdeletion syndrome (OMIM:600430, 7/7)
- HEPACAM: megalencephalic leukoencephalopathy with subcortical cysts 2A (OMIM:613925, 4/20); megalencephalic leukoencephalopathy with subcortical cysts 2B, remitting, with or without impaired intellectual development (OMIM:613926, 10/18); Macrocephaly-intellectual disability-autism syndrome (ORPHA:210548, frequent)
- HERC2: Prader-Willi syndrome (OMIM:176270, very frequent); developmental delay with autism spectrum disorder and gait instability (OMIM:615516, 7/7)
- HIVEP2: intellectual developmental disorder, autosomal dominant 43 (OMIM:616977, 7/7)
- HK1: neurodevelopmental disorder with visual defects and brain anomalies (OMIM:618547, 4/5)
- HMGA2: 12q14 microdeletion syndrome (ORPHA:94063, very frequent); Silver-Russell syndrome due to a point mutation (ORPHA:397590, frequent)
- HNMT: intellectual developmental disorder, autosomal recessive 51 (OMIM:616739)
- HNRNPC (heterogeneous nuclear ribonucleoprotein C): intellectual developmental disorder, autosomal dominant 74 (OMIM:620688, 8/8)
- HNRNPU: 1q44 microdeletion syndrome (ORPHA:238769, very frequent)
- HOXA2: Microtia (ORPHA:83463, frequent)
- HOXB1: facial paresis, hereditary congenital, 3 (OMIM:614744)
- HS2ST1 (heparan sulfate 2-O-sulfotransferase 1): neurofacioskeletal syndrome with or without renal agenesis (OMIM:619194, 2/2)
- HS6ST2 (heparan sulfate 6-O-sulfotransferase 2): Paganini-Miozzo syndrome (OMIM:301025, 2/2)
- HSD17B10: HSD10 disease, infantile type (ORPHA:391428, frequent); HSD10 mitochondrial disease (OMIM:300438)
- HSPG2: 1p36 deletion syndrome (ORPHA:1606, very frequent)
- HUWE1: intellectual developmental disorder, X-linked, syndromic, Turner type (OMIM:309590, 15/16)
- HYDIN: Primary ciliary dyskinesia (ORPHA:244, occasional)
- IDH2: D-2-hydroxyglutaric aciduria (ORPHA:79315, occasional)
- IFT172: Bardet-Biedl syndrome (ORPHA:110, occasional); Bardet-Biedl syndrome 20 (OMIM:619471, 2/2)
- IFT27: Bardet-Biedl syndrome (ORPHA:110, occasional); Bardet-Biedl syndrome 19 (OMIM:615996, 1/1)
- IFT74: Bardet-Biedl syndrome (ORPHA:110, occasional); Bardet-Biedl syndrome 22 (OMIM:617119, 1/1)
- IGF1R (insulin like growth factor 1 receptor): growth delay due to insulin-like growth factor I resistance (OMIM:270450, 1/4)
- IGF2: Silver-Russell syndrome due to a point mutation (ORPHA:397590, frequent)
- INPP4A: neurodevelopmental disorder with growth impairment, quadriparesis, and poor or absent speech (OMIM:621354, 18/18)
- INPP5E: Joubert syndrome 1 (OMIM:213300, 1/1); MORM syndrome (ORPHA:75858, very frequent); MORM syndrome (OMIM:610156, 14/14)
- INTS11: neurodevelopmental disorder with motor and language delay, ocular defects, and brain abnormalities (OMIM:620428, 15/15)
- INTU: orofaciodigital syndrome 17 (OMIM:617926, 1/1)
- IQSEC2: intellectual developmental disorder, X-linked 1 (OMIM:309530, 1/1); Microduplication Xp11.22p11.23 syndrome (ORPHA:217377, very frequent)
- IRF6: Cleft lip/palate (ORPHA:199306, frequent)
- ITPR1: Spinocerebellar ataxia type 29 (ORPHA:208513, very frequent); spinocerebellar ataxia type 29 (OMIM:117360, 7/9); aniridia-cerebellar ataxia-intellectual disability syndrome (OMIM:206700, 4/4)
- ITPR3: immunodeficiency 133 (OMIM:621254, 5/5)
- IVD (isovaleryl-CoA dehydrogenase): Isovaleric acidemia (ORPHA:33, occasional)
- JAG1: Alagille syndrome due to a JAG1 point mutation (OMIM:118450, 1/1)
- JAG2: muscular dystrophy, limb-girdle, autosomal recessive 27 (OMIM:619566, 3/23)
- JKAMP: neurodevelopmental disorder with seizures and impaired intellectual and language development (OMIM:621533, 10/10)
- KANSL1: Koolen-de Vries syndrome (OMIM:610443, frequent)
- KAT6B: Genitopatellar syndrome (ORPHA:85201, frequent)
- KAT8: Li-Ghorbani-Weisz-Hubshman syndrome (OMIM:618974, 9/9)
- KCNA1: Episodic ataxia type 1 (ORPHA:37612, occasional)
- KCNA2: Non-specific early-onset epileptic encephalopathy (ORPHA:442835, frequent)
- KCNA4: microcephaly, cataracts, impaired intellectual development, and dystonia with abnormal striatum (OMIM:618284, 3/4)
- KCNAB2: 1p36 deletion syndrome (ORPHA:1606, very frequent)
- KCNB1: Non-specific early-onset epileptic encephalopathy (ORPHA:442835, frequent)
- KCNC2: Non-specific early-onset epileptic encephalopathy (ORPHA:442835, frequent)
- KCNH5: Non-specific early-onset epileptic encephalopathy (ORPHA:442835, frequent); developmental and epileptic encephalopathy 112 (OMIM:620537, 11/12)
- KCNJ10: EAST syndrome (OMIM:612780)
- KCNK3: developmental delay with sleep apnea (OMIM:621402, 5/5)
- KCNK4: facial dysmorphism, hypertrichosis, epilepsy, intellectual/developmental delay, and gingival overgrowth syndrome (OMIM:618381, 2/2)
- KCNMA1 (potassium calcium-activated channel subfamily M alpha 1): Liang-Wang syndrome (OMIM:618729, 7/7); cerebellar atrophy, developmental delay, and seizures (OMIM:617643, 2/2)
- KCNN2: neurodevelopmental disorder with or without variable movement or behavioral abnormalities (OMIM:619725, 8/10)
- KCNQ5: intellectual developmental disorder, autosomal dominant 46 (OMIM:617601, 4/4)
- KDM1A: palatal anomalies-widely spaced teeth-facial dysmorphism-developmental delay syndrome (OMIM:616728, 3/3); Palatal anomalies-widely spaced teeth-facial dysmorphism-developmental delay syndrome (ORPHA:477993, frequent)
- KDM2B: neurodevelopmental disorder with congenital cardiac defects and variable renal and ocular abnormalities (OMIM:621474, 10/14)
- KDM3B: Diets-Jongmans syndrome (OMIM:618846, 16/16)
- KDM4B: intellectual developmental disorder, autosomal dominant 65 (OMIM:619320, 8/9)
- KDM5B: intellectual developmental disorder, autosomal recessive 65 (OMIM:618109)
- KDM5C: KDM5C-related syndromic X-linked intellectual disability (ORPHA:85279, very frequent); intellectual developmental disorder, X-linked, syndromic, Claes-Jensen type (OMIM:300534, 3/3)
- KDM6A: Kabuki syndrome 1 (OMIM:147920, 10/12)
- KDM6B: neurodevelopmental disorder with coarse facies and mild distal skeletal abnormalities (OMIM:618505, 72/77)
- KIAA0753 (KIAA0753): short-rib thoracic dysplasia 21 without polydactyly (OMIM:619479, 3/3)
- KICS2: autosomal recessive intellectual developmental disorder 83 (OMIM:621100, 1/2)
- KIDINS220 (kinase D interacting substrate 220): spastic paraplegia, intellectual disability, nystagmus, and obesity (OMIM:617296, 4/4)
- KIF1A: intellectual disability, autosomal dominant 9 (OMIM:614255, 11/14)
- KIF4A: intellectual developmental disorder, X-linked 100 (OMIM:300923, 5/5)
- KLHL15: intellectual developmental disorder, X-linked 103 (OMIM:300982, 1/1)
- KLHL20: neurodevelopmental disorder with early-onset seizures, facial dysmorphism, and behavioral abnormalities (OMIM:621390, 8/8)
- KMT2A: Wiedemann-Steiner syndrome (ORPHA:319182, very frequent); Wiedemann-Steiner syndrome (OMIM:605130, 1/1)
- KMT2B: dystonia 28, childhood-onset (OMIM:617284, 4/6)
- KMT2C: Kleefstra syndrome due to a point mutation (ORPHA:261652, occasional); Kleefstra syndrome 2 (OMIM:617768)
- KMT2D: Kabuki syndrome 1 (OMIM:147920, 10/12); choanal atresia-athelia-hypothyroidism-delayed puberty-short stature syndrome (OMIM:620186, 1/9)
- KMT2E: O'Donnell-Luria-Rodan syndrome (OMIM:618512)
- KMT5B: intellectual developmental disorder, autosomal dominant 51 (OMIM:617788)
- KNL1: microcephaly 4, primary, autosomal recessive (OMIM:604321, 4/4)
- KPNA3: spastic paraplegia 88, autosomal dominant (OMIM:620106, 1/2)
- KPTN: macrocephaly-developmental delay syndrome (OMIM:615637, 10/11); Macrocephaly-developmental delay syndrome (ORPHA:397612, frequent)
- KYNU: vertebral, cardiac, renal, and limb defects syndrome 2 (OMIM:617661, 1/2)
- L1CAM: MASA syndrome (ORPHA:2466, very frequent)
- LAGE3: Galloway-Mowat syndrome 2, X-linked (OMIM:301006)
- LAMA1: ataxia - intellectual disability - oculomotor apraxia - cerebellar cysts syndrome (OMIM:615960); Ataxia-intellectual disability-oculomotor apraxia-cerebellar cysts syndrome (ORPHA:370022, very rare)
- LAS1L: Wilson-Turner syndrome (OMIM:309585)
- LEMD3: 12q14 microdeletion syndrome (ORPHA:94063, very frequent)
- LGI1: developmental and epileptic encephalopathy 121 (OMIM:621475, 1/1)
- LIG4: DNA ligase IV deficiency (OMIM:606593)
- LMAN2L: intellectual developmental disorder, autosomal dominant 69 (OMIM:617863, 2/4)
- LMBRD2: developmental delay with variable neurologic and brain abnormalities (OMIM:619694, 9/10)
- LMNB1: microcephaly 26, primary, autosomal dominant (OMIM:619179, 5/6)
- LMNB2: microcephaly 27, primary, autosomal dominant (OMIM:619180, 4/4)
- LMX1B: 9q33.3q34.11 microdeletion syndrome (ORPHA:495818, very frequent)
- LNPK: neurodevelopmental disorder with epilepsy and hypoplasia of the corpus callosum (OMIM:618090, 3/3)
- LRP5: Osteoporosis-pseudoglioma syndrome (ORPHA:2788, occasional)
- LRPPRC: congenital lactic acidosis, Saguenay-Lac-Saint-Jean type (OMIM:220111)
- LRRC32: cleft palate, proliferative retinopathy, and developmental delay (OMIM:619074, 3/3)
- LRRC56: Primary ciliary dyskinesia (ORPHA:244, occasional)
- LRRC7: autosomal dominant intellectual developmental disorder 77 (OMIM:621415, 21/24)
- LRRC8C: telangiectasia, impaired intellectual development, microcephaly, metaphyseal dysplasia, eye abnormalities, and short stature (OMIM:621056, 2/2)
- LSS: alopecia-intellectual disability syndrome 4 (OMIM:618840, 9/11)
- LTBP4: Duchenne muscular dystrophy (ORPHA:98896, very frequent)
- LUZP1: 1p36 deletion syndrome (ORPHA:1606, very frequent)
- LZTFL1: Bardet-Biedl syndrome (ORPHA:110, occasional)
- MADD (MAP kinase activating death domain): deeah syndrome (OMIM:619004, 9/11); neurodevelopmental disorder with dysmorphic facies, impaired speech, and hypotonia (OMIM:619005, 7/8)
- MAGEL2: Prader-Willi syndrome (OMIM:176270, very frequent); Schaaf-Yang syndrome (ORPHA:398069, frequent); Schaaf-Yang syndrome (OMIM:615547)
- MAN2B1: Alpha-mannosidosis, infantile form (ORPHA:309282, very frequent); Alpha-mannosidosis, adult form (ORPHA:309288, occasional)
- MAN2B2: Congenital disorder of glycosylation, type 1EE (OMIM:621140, 1/1)
- MAN2C1: congenital disorder of deglycosylation 2 (OMIM:619775, 4/4)
- MAP1B: periventricular nodular heterotopia 9 (OMIM:618918, 2/6)
- MAPK1: Noonan syndrome 13 (OMIM:619087, 6/7)
- MAPRE2: skin creases, congenital symmetric circumferential, 2 (OMIM:616734)
- MARK2: autosomal dominant intellectual developmental disorder 76 (OMIM:621285, 31/31)
- MARS1: spastic paraplegia 70, autosomal recessive (OMIM:620323, 2/2)
- MAU2: Cornelia de Lange syndrome 7 (OMIM:621570, 6/16)
- MBD5: 2q23.1 microdeletion syndrome (ORPHA:228402, very frequent)
- MCIDAS: Primary ciliary dyskinesia (ORPHA:244, occasional)
- MCM3AP: peripheral neuropathy, autosomal recessive, with or without impaired intellectual development (OMIM:618124, 1/4)
- MCTP2: Distal deletion 15q syndrome (ORPHA:1596, frequent)
- MDGA2: Non-specific early-onset epileptic encephalopathy (ORPHA:442835, frequent); developmental and epileptic encephalopathy 122 (OMIM:621608, 7/7)
- MECP2: X-linked intellectual disability-psychosis-macroorchidism syndrome (OMIM:300055, 4/4); autistic disorder (OMIM:300496)
- MED12: FG syndrome type 1 (ORPHA:93932, frequent); blepharophimosis - intellectual disability syndrome, MKB type (OMIM:300895, 5/5)
- MED12L: Nizon-Isidor syndrome (OMIM:618872, 7/7)
- MED13: intellectual developmental disorder 61 (OMIM:618009, 13/13)
- MED13L: Developmental delay-facial dysmorphism syndrome due to MED13L deficiency (ORPHA:369891, very frequent)
- MED16: Guillouet-Gordon syndrome (OMIM:621220, 12/12)
- MED23: intellectual developmental disorder, autosomal recessive 18, with or without epilepsy (OMIM:614249, 1/1)
- MED27: neurodevelopmental disorder with spasticity, cataracts, and cerebellar hypoplasia (OMIM:619286, 13/15)
- MEF2C: 5q14.3 microdeletion syndrome (ORPHA:228384, very frequent)
- MEG3: Temple syndrome due to maternal uniparental disomy of chromosome 14 (ORPHA:96184, frequent); Temple syndrome due to paternal 14q32.2 hypomethylation (ORPHA:254531, very frequent); Temple syndrome due to paternal 14q32.2 microdeletion (ORPHA:254525, very frequent)

Phenotype: Delayed speech and language development
A degree of language development that is significantly below the norm for a child of a specified age.
Identifier: HP:0000750
Synonyms: Deficiency of speech development; Delayed language development; Delayed speech; Delayed speech acquisition; Delayed speech development; Impaired speech and language development
Parent terms: is a Abnormal speech pattern; is a Language impairment; is a Neurodevelopmental delay
Child terms with annotated genes: Absent speech (482); Expressive language delay (61); Receptive language delay (18)
